# AMYLOSE

Organism: Homo sapiens
Source: DSigDB
Evidence: text mining of abstracts

Genes named with it (6):
- AMY2A (amylase alpha 2A): PMID 23227555, 22388479, 20038101, 20205452, 22902860, 19678749
- DSC2 (desmocollin 2): PMID 20438750, 23227555, 23610062, 24751006, 22020158, 23987359
- GBE1 (1,4-alpha-glucan branching enzyme 1): PMID 20156842, 22074448, 20197075, 24996363, 24767030, 22180466
- HPD (4-hydroxyphenylpyruvate dioxygenase): PMID 20535468, 21125392, 20473582, 23149755, 23113345, 23167198
- INS (insulin): PMID 21480266, 19175452, 22555023, 21876685, 23365281, 23772830
- PYGB (glycogen phosphorylase B): PMID 24970172, 24519786, 21704067, 20385610, 23589840
